NRF1 (part 4 of 4)
Homo sapiens, Harmonizome dataset ENCODE Transcription Factor Targets

nuclear respiratory factor 1. This gene encodes a protein that homodimerizes and functions as a transcription factor which activates the expression of some key metabolic genes regulating cellular growth and nuclear genes required for respiration, heme biosynthesis, and mitochondrial DNA transcription and replication. The protein has also been associated with the regulation of neurite outgrowth. Alternative splicing results in multiple transcript variants. Confusion has occurred in bibliographic databases due to the shared symbol of NRF1 for this gene and for "nuclear factor (erythroid-derived 2)-like 1" which has an official symbol of NFE2L1. [provided by RefSeq, May 2014] (NCBI Entrez Gene Database, 4899)

Link: http://www.ncbi.nlm.nih.gov/gene/4899
Set type: transcription factor
Association: target gene-transcription factor associations by binding of transcription factor near transcription start site of gene
Measurement: transcription factor DNA-binding by ChIP-seq

Genes, continued:
SCARNA13 SCARNA16 SCARNA17 SCARNA2 SCCPDH SCD SCFD1 SCFD2 SCG3 SCG5 SCLT1 SCLY SCMH1 SCML1 SCML2 SCN1B SCN2A SCN3B SCN9A SCNM1 SCO1 SCO2 SCP2 SCPEP1 SCRIB
SCRN1 SCRN2 SCRT1 SCUBE1 SCYL2 SCYL3 SDC1 SDC2 SDCBP SDCBP2 SDCCAG8 SDE2 SDF2L1 SDF4 SDHA SDHAF1 SDHAF2 SDHAF3 SDHAF4 SDHAP1 SDHAP2 SDHAP3 SDHB SDHC SDHD
SDR16C5 SDR39U1 SEC11A SEC11C SEC14L1 SEC14L5 SEC16A SEC22A SEC22B SEC22C SEC23A SEC23B SEC23IP SEC24A SEC24B SEC24B-AS1 SEC24C SEC24D SEC31A SEC61A1 SEC61A2 SEC61B SEC61G SEC63 SECISBP2
SECISBP2L SECTM1 SEH1L SEL1L SELENOF SELENOH SELENOI SELENOM SELENOO SELENOS SELENOT SELENOW SELPLG SEM1 SEMA3C SEMA4A SEMA4B SEMA4C SEMA4F SEMA5A SEMA5B SEMA6A SEMA6B SEMA6C SEMA7A
SENP1 SENP2 SENP3 SENP3-EIF4A1 SENP5 SENP6 SENP7 SEPSECS SEPT5-GP1BB SEPTIN10 SEPTIN11 SEPTIN2 SEPTIN5 SEPTIN7 SEPTIN7P9 SEPTIN9 SERAC1 SERBP1 SERF2-C15ORF63 SERGEF SERHL SERINC1 SERINC3 SERINC4 SERINC5
SERP1 SERPINB10 SERPINB8 SERPINH1 SERPINI1 SERTAD1 SERTAD2 SERTAD3 SESN1 SESN2 SESN3 SET SETBP1 SETD1A SETD1B SETD2 SETD3 SETD4 SETD5 SETD6 SETD9 SETDB1 SETDB2 SETMAR SETX
SF1 SF3A1 SF3A2 SF3A3 SF3B1 SF3B2 SF3B3 SF3B4 SF3B5 SF3B6 SFI1 SFMBT1 SFMBT2 SFN SFPQ SFR1 SFRP1 SFRP2 SFSWAP SFT2D1 SFT2D2 SFT2D3 SFTPA2 SFXN1 SFXN2
SFXN3 SFXN4 SFXN5 SGCB SGCE SGF29 SGK1 SGMS1 SGO1 SGPL1 SGPP2 SGSM1 SGSM2 SGSM3 SGTA SH2B1 SH2B2 SH2B3 SH2D2A SH2D3A SH2D4B SH2D5 SH3BGR SH3BGRL SH3BGRL3
SH3BP1 SH3GL1 SH3GL3 SH3GLB1 SH3GLB2 SH3RF3 SH3TC1 SH3YL1 SHARPIN SHB SHBG SHC1 SHC2 SHC3 SHF SHFL SHH SHISA2 SHISA5 SHKBP1 SHLD1 SHLD2 SHMT1 SHMT2 SHOC2
SHPK SHPRH SHQ1 SHROOM1 SIAH1 SIAH2 SIDT1 SIDT2 SIGIRR SIGLEC10 SIGLEC6 SIGMAR1 SIK1 SIK2 SIK3 SIKE1 SIL1 SIN3A SIN3B SINHCAF SIPA1 SIPA1L3 SIRAL1 SIRAL2 SIRT1
SIRT2 SIRT3 SIRT5 SIRT6 SIRT7 SIVA1 SIX3 SIX5 SKA1 SKA2 SKA3 SKAP1 SKAP2 SKI SKIC3 SKIC8 SKIDA1 SKIL SKP1 SKP2 SLA SLAIN1 SLAIN2 SLAMF1 SLBP
SLC10A3 SLC10A7 SLC11A2 SLC12A2 SLC12A4 SLC12A6 SLC12A9 SLC14A1 SLC15A2 SLC15A3 SLC15A4 SLC16A1 SLC16A10 SLC16A11 SLC16A12 SLC16A13 SLC16A3 SLC16A5 SLC16A6 SLC17A5 SLC17A9 SLC18A2 SLC18B1 SLC19A1 SLC19A2
SLC1A2 SLC1A3 SLC1A4 SLC1A5 SLC20A1 SLC22A15 SLC22A4 SLC22A5 SLC25A1 SLC25A10 SLC25A11 SLC25A12 SLC25A13 SLC25A14 SLC25A15 SLC25A16 SLC25A17 SLC25A19 SLC25A20 SLC25A23 SLC25A24 SLC25A25 SLC25A28 SLC25A29 SLC25A3
SLC25A30 SLC25A32 SLC25A33 SLC25A35 SLC25A36 SLC25A37 SLC25A38 SLC25A39 SLC25A4 SLC25A40 SLC25A42 SLC25A44 SLC25A45 SLC25A46 SLC25A5 SLC25A5-AS1 SLC25A51 SLC25A53 SLC25A6 SLC26A10P SLC26A2 SLC26A5 SLC26A6 SLC27A1 SLC27A2
SLC27A3 SLC27A4 SLC29A2 SLC29A3 SLC2A1 SLC2A11 SLC2A12 SLC2A13 SLC2A3 SLC2A4 SLC2A4RG SLC2A5 SLC2A6 SLC2A8 SLC30A1 SLC30A3 SLC30A4 SLC30A5 SLC30A6 SLC30A7 SLC31A1 SLC31A2 SLC33A1 SLC33A2 SLC35A1
SLC35A2 SLC35A4 SLC35A5 SLC35B2 SLC35B3 SLC35B4 SLC35C1 SLC35D1 SLC35D2 SLC35D4 SLC35E1 SLC35E3 SLC35E4 SLC35F2 SLC35F5 SLC35F6 SLC35G1 SLC35G2 SLC35H1 SLC36A4 SLC37A2 SLC37A3 SLC37A4 SLC38A1 SLC38A10
SLC38A12 SLC38A2 SLC38A3 SLC38A5 SLC38A6 SLC38A7 SLC38A9 SLC39A1 SLC39A10 SLC39A13 SLC39A14 SLC39A3 SLC39A6 SLC39A8 SLC39A9 SLC3A2 SLC41A1 SLC43A1 SLC43A2 SLC44A1 SLC44A2 SLC46A1 SLC46A3 SLC48A1 SLC49A4
SLC4A1AP SLC4A2 SLC4A3 SLC4A8 SLC50A1 SLC5A3 SLC5A4 SLC5A6 SLC60A2 SLC61A1 SLC66A1 SLC66A2 SLC66A3 SLC67A1-AS SLC67A2 SLC68A1 SLC6A11 SLC6A15 SLC6A17 SLC6A6 SLC6A7 SLC6A9 SLC71A1 SLC71A2 SLC75A1
SLC7A1 SLC7A10 SLC7A11 SLC7A3 SLC7A5 SLC7A5P2 SLC7A6 SLC7A6OS SLC7A7 SLC8A3 SLC8B1 SLC9A1 SLC9A2 SLC9A3-OT1 SLC9A5 SLC9A7 SLC9A8 SLC9B1 SLC9C1 SLC9D1 SLCO4A1 SLCO4C1 SLCO5A1 SLED1 SLF1
SLF2 SLFN11 SLFN12L SLFN13 SLFN5 SLIRP SLIRP-OT1 SLIT1 SLIT2 SLITRK6 SLK SLMAP SLMO2-ATP5E SLPI SLTM SLU7 SLX4 SLX4IP SLX9 SMAD2 SMAD3 SMAD4 SMAD5 SMAD7 SMAGP
SMAP1 SMAP2 SMARCA2 SMARCA4 SMARCA5 SMARCAD1 SMARCAL1 SMARCB1 SMARCC1 SMARCC2 SMARCD1 SMARCD2 SMARCD3 SMARCE1 SMC1A SMC2 SMC3 SMC4 SMC5 SMC6 SMCHD1 SMCO4 SMCR8 SMDT1 SMG1
SMG5 SMG6 SMG7 SMG7-AS1 SMG9 SMIM10 SMIM10L2A SMIM11 SMIM12 SMIM13 SMIM14 SMIM15 SMIM20 SMIM26 SMIM29 SMIM3 SMIM5 SMIM7 SMIM8 SMO SMPD1 SMPD2 SMPD3 SMPD4 SMPDL3A
SMTN SMU1 SMURF1 SMYD2 SMYD3 SMYD4 SMYD5 SNAI1 SNAI3 SNAP23 SNAP29 SNAP47 SNAP91 SNAPC1 SNAPC3 SNAPC4 SNAPC5 SNAPIN SNAR-G2 SND1 SNHG1 SNHG10 SNHG11 SNHG12 SNHG15
SNHG20 SNHG29 SNHG3 SNHG32 SNHG4 SNHG5 SNHG6 SNHG7 SNHG8 SNHG9 SNIP1 SNN SNORA14B SNORA16A SNORA17A SNORA17B SNORA24 SNORA25 SNORA26 SNORA31 SNORA32 SNORA33 SNORA36C SNORA3A SNORA3B
SNORA4 SNORA41 SNORA44 SNORA48 SNORA50C SNORA52 SNORA57 SNORA6 SNORA61 SNORA62 SNORA63 SNORA64 SNORA70 SNORA70E SNORA71D SNORA71E SNORA75 SNORA78 SNORA7A SNORA80B SNORA81 SNORA84 SNORA9 SNORD100 SNORD101
SNORD103C SNORD104 SNORD105 SNORD11 SNORD110 SNORD12 SNORD12B SNORD12C SNORD15A SNORD16 SNORD17 SNORD18A SNORD18B SNORD18C SNORD1C SNORD2 SNORD20 SNORD22 SNORD25 SNORD26 SNORD27 SNORD28 SNORD29 SNORD31 SNORD34
SNORD35A SNORD35B SNORD37 SNORD38A SNORD42A SNORD42B SNORD43 SNORD44 SNORD45A SNORD45C SNORD46 SNORD47 SNORD48 SNORD49A SNORD49B SNORD4B SNORD50A SNORD50B SNORD51 SNORD54 SNORD55 SNORD58A SNORD58B SNORD58C SNORD59A
SNORD59B SNORD60 SNORD61 SNORD68 SNORD72 SNORD74 SNORD75 SNORD76 SNORD77 SNORD78 SNORD79 SNORD80 SNORD81 SNORD83B SNORD88C SNORD89 SNPH SNRK SNRNP200 SNRNP25 SNRNP27 SNRNP35 SNRNP40 SNRNP48 SNRNP70
SNRPA SNRPA1 SNRPB SNRPB2 SNRPC SNRPD1 SNRPD2 SNRPD3 SNRPE SNRPF SNRPG SNRPN SNTA1 SNTB2 SNTG2 SNU13 SNUPN SNURF SNW1 SNX1 SNX10 SNX11 SNX13 SNX14 SNX15
SNX16 SNX17 SNX18 SNX19 SNX2 SNX22 SNX27 SNX29 SNX3 SNX32 SNX33 SNX4 SNX5 SNX6 SNX7 SNX8 SOAT1 SOCS1 SOCS2 SOCS3 SOCS4 SOCS5 SOCS6 SOCS7 SOD1
SOD2 SON SORBS1 SORCS3 SORD SORL1 SOS1 SOS2 SOST SOWAHC SOWAHD SOX12 SOX13 SOX14 SOX17 SOX2 SOX21 SOX30 SOX4 SOX9 SP1 SP100 SP110 SP140 SP2
SP3 SP4 SP5 SPACA5 SPACA9 SPAG16 SPAG4 SPAG5 SPAG5-AS1 SPAG7 SPAG8 SPAG9 SPART-AS1 SPAST SPATA18 SPATA2 SPATA20 SPATA24 SPATA2L SPATA31G1 SPATA32 SPATA33 SPATA4 SPATA6 SPATA6L
SPATA7 SPATC1L SPATS2 SPC24 SPC25 SPCS1 SPCS2 SPCS3 SPDL1 SPECC1 SPECC1L SPEF2 SPEN SPEN-AS1 SPG11 SPG21 SPG7 SPHK2 SPI1 SPICE1 SPIDR SPIN1 SPIN2B SPIN3 SPIN4
SPINDOC SPINT1 SPINT2 SPIRE2 SPMIP3 SPMIP7 SPN SPNS1 SPO11 SPOP SPOPL SPOUT1 SPPL2A SPPL2B SPPL3 SPRED1 SPRED2 SPRING1 SPRTN SPRY1 SPRY2 SPRY3 SPRY4 SPRYD3 SPRYD4
SPRYD7 SPSB1 SPSB2 SPSB3 SPTAN1 SPTBN1 SPTBN4 SPTLC1 SPTLC2 SPTLC3 SPTSSA SPTY2D1 SQLE SQOR SRA1 SRBD1 SRCAP SRCIN1 SRD5A1 SRD5A3 SREBF1 SREBF2 SREK1 SREK1IP1 SRF
SRFBP1 SRGAP1 SRP14 SRP19 SRP54 SRP68 SRP72 SRP9 SRPK1 SRPK2 SRPRA SRR SRRD SRRM1 SRRM2 SRRT SRSF1 SRSF10 SRSF11 SRSF12 SRSF2 SRSF3 SRSF4 SRSF5 SRSF6
SRSF7 SRSF8 SRSF9 SS18 SS18L1 SS18L2 SSB SSBP1 SSBP2 SSBP3 SSBP4 SSH1 SSH2 SSH3 SSNA1 SSPN SSR1 SSR3 SSR4 SSR4P1 SSRP1 SSTR2 SSU72 SSX1 SSX2IP
ST13 ST14 ST20 ST20-AS1 ST20-MTHFS ST3GAL1 ST3GAL2 ST3GAL3 ST3GAL4 ST3GAL5 ST3GAL6 ST6GAL1 ST6GALNAC3 ST6GALNAC4 ST7 ST7-AS1 ST7-OT4 ST7L ST8SIA3 ST8SIA4 STAC2 STAG1 STAG2 STAG3 STAG3L2
STAG3L4 STAM STAM2 STAMBP STAMBPL1 STAR STARD10 STARD3 STARD3NL STARD4 STARD5 STARD7 STARD9 STAT1 STAT2 STAT3 STAT5A STAT5B STAT6 STAU1 STAU2 STBD1 STC2 STEAP2 STEAP3
STIL STIM1 STIM2 STING1 STIP1 STK10 STK11 STK11IP STK16 STK17A STK17B STK24 STK25 STK26 STK3 STK32C STK33 STK35 STK36 STK38 STK4 STK40 STKLD1 STMN1 STMP1
STN1 STOM STOML1 STOML2 STOX1 STPG1 STPG2 STRA13 STRA6 STRADA STRADB STRAP STRBP STRIP1 STRIP2 STRN STRN3 STRN4 STT3A STT3B STUB1 STUM STX10 STX11 STX12
STX16 STX16-NPEPL1 STX17 STX18 STX1A STX1B STX2 STX3 STX4 STX5 STX6 STX7 STX8 STXBP1 STXBP2 STXBP3 STXBP4 STXBP5 STXBP6 STYX STYXL1 SUCLA2 SUCLG1 SUCLG2 SUCNR1
SUCO SUDS3 SUFU SUGCT SUGP2 SUGT1 SUGT1P3 SULF1 SUMF1 SUMF2 SUMO2 SUMO3 SUN1 SUN2 SUOX SUPT16H SUPT20H SUPT3H SUPT4H1 SUPT5H SUPT7L SUPV3L1 SURF1 SURF2 SURF4
SURF6 SUSD1 SUSD3 SUSD4 SUSD5 SUSD6 SUV39H1 SUV39H2 SUZ12P1 SVBP SVIL SVIP SWAP70 SWI5 SWSAP1 SWT1 SYAP1 SYCE2 SYCP2L SYDE2 SYF2 SYMPK SYN1 SYN2 SYNCRIP
SYNE2 SYNGAP1 SYNGR1 SYNGR2 SYNGR3 SYNGR4 SYNJ1 SYNM SYNPO2 SYNPR SYNRG SYP SYPL1 SYPL2 SYS1 SYS1-DBNDD2 SYT11 SYT15 SYT17 SYT6 SYT7 SYTL1 SYTL3 SYVN1 SZRD1
TAB1 TAB2 TAB3 TACC3 TACR1 TACSTD2 TADA1 TADA2A TADA2B TADA3 TAF1 TAF10 TAF11 TAF12 TAF1A TAF1B TAF1C TAF1D TAF3 TAF4 TAF4B TAF5 TAF5L TAF6 TAF6L
TAF7 TAF8 TAF9 TAFA3 TAFA4 TAFAZZIN TAGAP TAGLN TAGLN2 TALDO1 TAMALIN TAMM41 TANC1 TANGO2 TANGO6 TAOK1 TAOK2 TAOK3 TAPBPL TAPT1 TARBP1 TARBP2 TARDBP TARS1 TARS2
TARS3 TAS2R41 TASL TASOR TASOR2 TASP1 TATDN1 TATDN2 TATDN3 TAX1BP1 TAX1BP3 TBC1D10B TBC1D10C TBC1D12 TBC1D13 TBC1D14 TBC1D15 TBC1D17 TBC1D19 TBC1D2 TBC1D20 TBC1D22A TBC1D22B TBC1D23 TBC1D24
TBC1D25 TBC1D2B TBC1D30 TBC1D31 TBC1D32 TBC1D4 TBC1D5 TBC1D7 TBC1D8 TBCA TBCB TBCC TBCCD1 TBCD TBCE TBCK TBK1 TBKBP1 TBL1X TBL2 TBL3 TBP TBPL1 TBX10 TBX18
TBX21 TBX3 TBX6 TBXAS1 TCAF1 TCAIM TCEA1 TCEA2 TCEAL1 TCEANC TCEANC2 TCERG1 TCERG1L TCF25 TCF7 TCF7L1 TCF7L2 TCFL5 TCIM TCIRG1 TCL1A TCOF1 TCP1 TCP11L1 TCP11L2
TCTA TCTN1 TCTN3 TDG TDP1 TDP2 TDRD3 TDRD5 TDRD7 TDRG1 TDRKH TDRP TEAD2 TEAD3 TEAD4 TEC TECPR1 TECPR2 TECR TEDC1 TEDC2 TEKT1 TEKT4P2 TELO2 TEN1
TEN1-CDK3 TENT2 TENT4A TENT4B TENT5A TENT5B TENT5C TEPSIN TERC TERF1 TERF2IP TERT TES TESK1 TESK2 TESMIN TESPA1 TET2 TEX10 TEX14 TEX2 TEX22 TEX261 TEX264 TEX30
TEX9 TFAM TFAP2A TFAP4 TFB1M TFB2M TFCP2 TFDP1 TFDP2 TFE3 TFG TFPI2 TFRC TGDS TGFB1 TGFB3 TGFBR1 TGFBR2 TGFBRAP1 TGIF1 TGIF2 TGIF2-RAB5IF TGOLN2 TGS1 THADA
THAP1 THAP11 THAP12 THAP2 THAP4 THAP5 THAP6 THAP7 THAP7-AS1 THAP8 THAP9 THBS1 THBS3 THEM4 THEM6 THEMIS2 THG1L THNSL1 THOC1 THOC3 THOC5 THOC6 THOC7 THOP1 THRAP3
THSD1P1 THUMPD1 THUMPD3 THY1 THYN1 TIA1 TIAL1 TIAM1 TICAM2 TICRR TIFA TIGAR TIGD1 TIGD2 TIGD3 TIGD4 TIGD5 TIGD6 TIGD7 TIGIT TIMCC TIMELESS TIMM10 TIMM10B TIMM13
TIMM17A TIMM17B TIMM21 TIMM22 TIMM29 TIMM44 TIMM50 TIMM8A TIMM8B TIMM9 TIMMDC1 TINF2 TIPARP TIPARP-AS1 TIPE1 TIPIN TIPRL TIRAP TJP1 TJP2 TK1 TK2 TKFC TKT TKTL2
TLCD1 TLCD3A TLCD3B TLCD4-RWDD3 TLE3 TLE4 TLE5 TLE6 TLL2 TLN1 TLNRD1 TLR1 TLR4 TLR5 TLR6 TLX2 TM2D1 TM2D2 TM2D3 TM4SF18 TM4SF19 TM4SF19-DYNLT2B TM7SF2 TM7SF3 TM9SF1
TM9SF2 TM9SF3 TM9SF4 TMA16 TMA7 TMBIM1 TMBIM6 TMC5 TMC6 TMC8 TMCC1 TMCC3 TMCO1 TMCO4 TMCO6 TMED1 TMED10 TMED2 TMED3 TMED4 TMED5 TMED7 TMED7-TICAM2 TMED8 TMED9
TMEFF1 TMEFF2 TMEM101 TMEM102 TMEM106A TMEM106B TMEM106C TMEM108 TMEM109 TMEM11 TMEM115 TMEM116 TMEM120A TMEM120B TMEM121 TMEM121B TMEM123 TMEM126A TMEM126B TMEM127 TMEM128 TMEM129 TMEM130 TMEM131 TMEM131L
TMEM132D TMEM132E TMEM132E-DT TMEM134 TMEM135 TMEM138 TMEM140 TMEM141 TMEM143 TMEM145 TMEM147 TMEM14A TMEM14B TMEM14C TMEM14EP TMEM150A TMEM154 TMEM160 TMEM161B TMEM164 TMEM165 TMEM167A TMEM167B TMEM168 TMEM17
TMEM170A TMEM170B TMEM171 TMEM175 TMEM177 TMEM179 TMEM179B TMEM18 TMEM184B TMEM184C TMEM185A TMEM185B TMEM186 TMEM187 TMEM191A TMEM191B TMEM192 TMEM198 TMEM198B TMEM200C TMEM201 TMEM208 TMEM209 TMEM214 TMEM217
TMEM219 TMEM222 TMEM230 TMEM231 TMEM235 TMEM237 TMEM238 TMEM242 TMEM243 TMEM245 TMEM248 TMEM25 TMEM250 TMEM255A TMEM256 TMEM256-PLSCR3 TMEM258 TMEM259 TMEM260 TMEM263 TMEM266 TMEM267 TMEM268 TMEM273 TMEM277P
TMEM33 TMEM35B TMEM38A TMEM38B TMEM39A TMEM39B TMEM41A TMEM41B TMEM42 TMEM43 TMEM44 TMEM45A TMEM50A TMEM50B TMEM51 TMEM51-AS1 TMEM52 TMEM53 TMEM59 TMEM60 TMEM62 TMEM63A TMEM63B TMEM64 TMEM65
TMEM67 TMEM68 TMEM69 TMEM70 TMEM72-AS1 TMEM79 TMEM80 TMEM87A TMEM87B TMEM8B TMEM9 TMEM91 TMEM94 TMEM97 TMEM9B TMF1 TMIGD2 TMOD1 TMOD3 TMPO TMPPE TMPRSS9 TMSB10 TMSB15B TMSB4X
TMTC1 TMTC2 TMTC3 TMTC4 TMUB1 TMUB2 TMX1 TMX2 TMX2-CTNND1 TMX3 TMX4 TNFAIP1 TNFAIP3 TNFAIP8 TNFRSF10A TNFRSF10A-DT TNFRSF10B TNFRSF10D TNFRSF11A TNFRSF12A TNFRSF13B TNFRSF1A TNFRSF1B TNFRSF21 TNFRSF8
TNFRSF9 TNFSF10 TNFSF4 TNFSF8 TNFSF9 TNIK TNIP1 TNIP2 TNK2 TNKS TNKS2 TNNC1 TNPO1 TNPO2 TNPO3 TNRC18 TNRC6B TNS2 TOB1 TOB2 TOE1 TOGARAM1 TOLLIP TOM1 TOM1L1
TOM1L2 TOMM20 TOMM20L TOMM34 TOMM40 TOMM5 TOMM6 TOMM7 TOMM70 TOP1 TOP1MT TOP2A TOP2B TOP3A TOP3B TOP6BL TOPBP1 TOPORS TOR1A TOR1AIP1 TOR1AIP2 TOR1B TOR2A TOR3A TOR4A
TOX4 TP53BP1 TP53BP2 TP53I11 TP53I13 TP53I3 TP53INP2 TP53RK TP53TG1 TP73 TPCN1 TPCN2 TPD52 TPD52L2 TPGS1 TPGS2 TPI1 TPI1P2 TPK1 TPMT TPP2 TPPP3 TPR TPRA1 TPRG1L
TPRKB TPRN TPST1 TPT1 TPX2 TRA2A TRA2B TRABD TRADD TRAF1 TRAF2 TRAF3 TRAF3IP2 TRAF3IP2-AS1 TRAF4 TRAF5 TRAF7 TRAFD1 TRAIP TRAK2 TRAM1 TRAM1L1 TRAM2 TRAP1 TRAPPC1
TRAPPC10 TRAPPC11 TRAPPC12 TRAPPC13 TRAPPC2 TRAPPC2B TRAPPC2L TRAPPC3 TRAPPC3L TRAPPC4 TRAPPC5 TRAPPC6A TRAPPC6B TRAPPC8 TRAPPC9 TRDMT1 TREM1 TREML2 TRERF1 TREX1 TRHDE TRIAP1 TRIB1 TRIB2 TRIB3
TRIL TRIM11 TRIM13 TRIM14 TRIM22 TRIM23 TRIM24 TRIM25 TRIM28 TRIM3 TRIM32 TRIM33 TRIM35 TRIM37 TRIM4 TRIM44 TRIM46 TRIM47 TRIM5 TRIM52 TRIM58 TRIM59 TRIM6 TRIM6-TRIM34 TRIM61
TRIM62 TRIM65 TRIM68 TRIM71 TRIM8 TRIM9 TRIO TRIP10 TRIP11 TRIP12 TRIP13 TRIP4 TRIT1 TRMO TRMT10C TRMT11 TRMT112 TRMT13 TRMT1L TRMT2A TRMT2B TRMT5 TRMT6 TRMT61A TRMT61B
TRMU TRNAU1AP TRNP1 TRNT1 TRO TROAP TRPC1 TRPC3 TRPC4 TRPC4AP TRPM7 TRPT1 TRPV2 TRPV3 TRRAP TRUB1 TRUB2 TSACC TSC1 TSC2 TSC22D1 TSC22D2 TSC22D4 TSEN15 TSEN2
TSEN34 TSEN54 TSGA10 TSHR TSHZ1 TSKU TSLIG1 TSLIG2 TSLIG3A TSLIG3B TSLIG3C TSLP TSN TSNARE1 TSNAX TSNAX-DISC1 TSNAXIP1 TSPAN12 TSPAN14 TSPAN17 TSPAN3 TSPAN31 TSPAN33 TSPAN4 TSPAN5
TSPAN7 TSPOAP1 TSPYL1 TSPYL2 TSPYL4 TSPYL5 TSR1 TSR2 TSR3 TSSC4 TSSK6 TST TSTD1 TSTD2 TTBK2 TTC12 TTC13 TTC14 TTC17 TTC19 TTC21A TTC23 TTC23L TTC27 TTC28
TTC28-AS1 TTC3 TTC31 TTC32 TTC33 TTC39B TTC4 TTC41P TTC5 TTC7A TTC9 TTC9B TTC9C TTF1 TTF2 TTI1 TTI2 TTK TTL TTLL1 TTLL11 TTLL12 TTLL2 TTLL3 TTLL4
TTLL5 TTLL9 TTPAL TTYH2 TTYH3 TUBA1A TUBA1B TUBA1C TUBA4A TUBA4B TUBA8 TUBB2A TUBB3 TUBB4B TUBD1 TUBE1 TUBG1 TUBG2 TUBGCP2 TUBGCP3 TUBGCP4 TUBGCP5 TUBGCP6 TUFM TUFT1
TUG1 TULP2 TULP3 TUSC1 TUT1 TUT4 TUT7 TVP23A TWF1 TWF2 TWIST2 TWNK TWSG1 TXLNA TXLNG TXN TXN2 TXNDC11 TXNDC12 TXNDC15 TXNDC16 TXNDC17 TXNDC5 TXNDC9 TXNIP
TXNL1 TXNL4A TXNL4B TXNRD3 TYK2 TYMP TYMS TYMSOS TYSND1 TYW1 TYW1B TYW2 TYW3 TYW5 U2AF1 U2AF1L4 U2AF2 U2SURP UACA UAP1 UAP1L1 UBA1 UBA2 UBA3 UBA5
UBA52 UBA6 UBAC1 UBAC2 UBAC2-AS1 UBALD1 UBALD2 UBAP2 UBAP2L UBB UBC UBE2A UBE2B UBE2C UBE2D1 UBE2D2 UBE2D3 UBE2D4 UBE2E2 UBE2E3 UBE2F UBE2F-SCLY UBE2G1 UBE2G2 UBE2H
UBE2I UBE2J1 UBE2J2 UBE2K UBE2L3 UBE2M UBE2N UBE2O UBE2Q1 UBE2Q2 UBE2QL1 UBE2R2 UBE2S UBE2T UBE2V1 UBE2V2 UBE2W UBE3A UBE3B UBE3C UBE3D UBE4A UBE4B UBFD1 UBIAD1
UBL3 UBL5 UBL7 UBLCP1 UBN1 UBN2 UBOX5 UBP1 UBQLN1 UBQLN4 UBR1 UBR2 UBR3 UBR4 UBR5 UBR7 UBTD1 UBXN11 UBXN2A UBXN2B UBXN4 UBXN6 UBXN7 UBXN8 UCHL1
UCHL3 UCHL5 UCK1 UCK2 UCKL1 UCP2 UEVLD UFC1 UFD1 UFL1 UFM1 UFSP1 UFSP2 UGCG UGDH UGGT1 UGGT2 UGP2 UHMK1 UHRF1 UHRF2 UIMC1 ULBP1 ULK1 ULK2
ULK3 ULK4 UMODL1 UMPS UNC119 UNC13B UNC13D UNC45A UNC50 UNC5A UNC5B UNC5C UNC79 UNC93B1 UNG UNK UNKL UPF1 UPF2 UPK1B UPP1 UPRT UQCC1 UQCC2 UQCC3
UQCC5 UQCC6 UQCR10 UQCR11 UQCRB UQCRC1 UQCRC2 UQCRFS1 UQCRH UQCRQ URB1 URB1-DT URB2 URGCP URGCP-MRPS24 URM1 UROD UROS USB1 USF1 USF2 USF3 USO1 USP1 USP10
USP11 USP12 USP14 USP15 USP16 USP19 USP2 USP20 USP21 USP22 USP25 USP28 USP3 USP30 USP32 USP33 USP34 USP35 USP36 USP37 USP38 USP39 USP4 USP40 USP42
USP45 USP47 USP48 USP49 USP5 USP51 USP53 USP7 USP8 USP9X USPL1 UTP11 UTP15 UTP18 UTP20 UTP23 UTP3 UTP4 UTP6 UVRAG UVSSA UXS1 UXT VAC14 VAMP1
VAMP4 VANGL1 VANGL2 VAPA VAPB VASH1 VASH2 VASP VAT1 VAV2 VAV3 VBP1 VCF1 VCF2 VCP VCPIP1 VCPKMT VDAC1 VDAC2 VDAC3 VDR VEGFA VEZT VGF VGLL4
VHL VILL VIM VIPAS39 VIPR2 VIRMA VKORC1 VKORC1L1 VMA12 VMA21 VMA22 VMAC VOPP1 VPS11 VPS13A VPS13B VPS13C VPS13D VPS16 VPS18 VPS26A VPS26B VPS26C VPS28 VPS29
VPS33A VPS35 VPS35L VPS36 VPS37A VPS37C VPS37D VPS39 VPS41 VPS45 VPS4A VPS4B VPS50 VPS53 VPS54 VPS72 VPS8 VPS9D1 VRK1 VRK2 VRK3 VRTN VSIG10L VSIR VSNL1
VSTM2B VSTM2L VTA1 VTI1A VTI1B VTN VTRNA2-1 VWA1 VWCE WAC WAPL WARS1 WARS2 WASF1 WASF2 WASF3 WASHC2A WASHC3 WASHC4 WASHC5 WASL WBP1 WBP11 WBP1L WBP2
WBP2NL WBP4 WDCP WDFY1 WDFY2 WDHD1 WDPCP WDR1 WDR11 WDR12 WDR13 WDR17 WDR18 WDR19 WDR20 WDR24 WDR25 WDR26 WDR27 WDR3 WDR33 WDR35 WDR37 WDR38 WDR4
WDR41 WDR43 WDR44 WDR45 WDR45B WDR47 WDR5 WDR53 WDR54 WDR55 WDR59 WDR5B WDR6 WDR62 WDR7 WDR70 WDR72 WDR73 WDR74 WDR75 WDR76 WDR77 WDR81 WDR82 WDR83
WDR83OS WDR86 WDR87 WDR89 WDR90 WDR91 WDR93 WDR97 WDSUB1 WDTC1 WEE1 WHAMM WHRN WIPF2 WIPI1 WIPI2 WNK1 WNK2 WNK3 WNT1 WNT10A WNT10B WNT2B WNT5A WNT7A
WNT7B WNT9A WRAP73 WRN WRNIP1 WSB1 WSCD1 WTAP WWC2 WWC2-AS2 WWC3 WWOX WWP1 WWP2 WWTR1-AS1 XAB2 XBP1 XIAP XIRP2 XIST XK XKR4 XKR5 XKR7 XKR8
XKR9 XPA XPC XPNPEP1 XPNPEP3 XPO1 XPO4 XPO5 XPO6 XPO7 XPOT XPR1 XRCC1 XRCC2 XRCC3 XRCC4 XRCC5 XRCC6 XRN1 XRN2 XRRA1 XTBD1 XXYLT1 XYLB XYLT2
YAE1 YAF2 YAP1 YARS1 YARS2 YBEY YBX1 YBX2 YBX3 YDJC YEATS2 YEATS4 YES1 YIF1A YIF1B YIPF1 YIPF2 YIPF3 YIPF5 YIPF6 YJU2 YJU2B YLPM1 YME1L1 YOD1
YPEL1 YPEL2 YPEL3 YPEL4 YPEL5 YRDC YTHDC1 YTHDC2 YTHDF1 YTHDF2 YTHDF3 YWHAB YWHAE YWHAG YWHAH YWHAH-AS1 YWHAQ YWHAZ YY1 YY1AP1 ZBED1 ZBED11 ZBED3 ZBED4 ZBED5
ZBED8 ZBED8L ZBP1 ZBTB1 ZBTB10 ZBTB11 ZBTB14 ZBTB17 ZBTB2 ZBTB20 ZBTB21 ZBTB24 ZBTB25 ZBTB26 ZBTB3 ZBTB32 ZBTB33 ZBTB35 ZBTB37 ZBTB4 ZBTB40 ZBTB41 ZBTB42 ZBTB43 ZBTB44
ZBTB47 ZBTB48 ZBTB49 ZBTB5 ZBTB7A ZBTB7B ZBTB8B ZC2HC1A ZC2HC1C ZC3H10 ZC3H11A ZC3H12A ZC3H12C ZC3H13 ZC3H14 ZC3H15 ZC3H18 ZC3H3 ZC3H4 ZC3H6 ZC3H7A ZC3H7B ZC3H8 ZC3HAV1 ZC3HAV1L
ZC4H2 ZCCHC10 ZCCHC17 ZCCHC2 ZCCHC24 ZCCHC3 ZCCHC4 ZCCHC7 ZCCHC8 ZCCHC9 ZCRB1 ZCWPW1 ZDHHC12 ZDHHC13 ZDHHC14 ZDHHC15 ZDHHC16 ZDHHC17 ZDHHC2 ZDHHC20 ZDHHC21 ZDHHC23 ZDHHC24 ZDHHC3 ZDHHC4
ZDHHC5 ZDHHC6 ZDHHC7 ZDHHC9 ZEB1 ZEB1-AS1 ZEB2 ZEB2-AS1 ZER1 ZFAND1 ZFAND2A ZFAND2B ZFAND3 ZFAND4 ZFAND5 ZFAND6 ZFAS1 ZFAT ZFC3H1 ZFHX2 ZFHX3 ZFHX4 ZFP1 ZFP14 ZFP2
ZFP28 ZFP30 ZFP36 ZFP36L1 ZFP36L2 ZFP41 ZFP64 ZFP69 ZFP69B ZFP82 ZFP90 ZFP91 ZFP91-CNTF ZFPM1 ZFR ZFTRAF1 ZFX ZFYVE1 ZFYVE16 ZFYVE19 ZFYVE21 ZFYVE26 ZFYVE27 ZFYVE28 ZFYVE9
ZGRF1 ZHX1 ZHX1-C8orf76 ZHX2 ZIC1 ZIC2 ZIC4 ZIC5 ZIM2 ZKSCAN1 ZKSCAN2 ZKSCAN4 ZKSCAN5 ZKSCAN7 ZKSCAN8 ZMAT2 ZMAT3 ZMAT4 ZMAT5 ZMIZ1 ZMIZ2 ZMPSTE24 ZMYM1 ZMYM2 ZMYM3
ZMYM4 ZMYM5 ZMYM6 ZMYND10 ZMYND12 ZMYND19 ZMYND8 ZNF10 ZNF100 ZNF101 ZNF106 ZNF114 ZNF12 ZNF121 ZNF132 ZNF133 ZNF134 ZNF135 ZNF136 ZNF138 ZNF14 ZNF141 ZNF142 ZNF143 ZNF146
ZNF148 ZNF155 ZNF160 ZNF165 ZNF169 ZNF17 ZNF174 ZNF175 ZNF18 ZNF180 ZNF181 ZNF182 ZNF184 ZNF185 ZNF189 ZNF22-AS1 ZNF875 ZNG1C ZNG1E ZNRD2
